# POU5F1 (OCT4), SOX2, NANOG Activate Genes Related To Proliferation R-HSA-2892247

Organism: Homo sapiens
Source: Enrichr library Reactome 2022
Set type: genes taking part in a curated pathway
Resource: https://reactome.org/download-data

Genes (12):
- NANOG (Nanog homeobox)
- DPPA4 (developmental pluripotency associated 4)
- EPHA1 (EPH receptor A1)
- SALL1 (spalt like transcription factor 1)
- FOXD3 (forkhead box D3)
- ZIC3 (Zic family zinc finger 3)
- SOX2 (SRY-box transcription factor 2)
- CRIPTO (cripto, EGF-CFC family member)
- STAT3 (signal transducer and activator of transcription 3)
- SALL4 (spalt like transcription factor 4)
- FGF13 (fibroblast growth factor 13)
- NR6A1 (nuclear receptor subfamily 6 group A member 1)
